# PMC5354843-oncotarget-08-4422-s002.docx-0-Up-Down Regulation Comparing To 2D As Control Group

Organism: Homo sapiens
Source: Enrichr library Rummagene signatures
Set type: gene sets mined from supplementary tables of open-access papers
Resource: https://rummagene.com/

Labelled up (85):
ABL1, ANAPC2, ATM, ATR, AURKA, AURKB, BCCIP, BCL2, BIRC5, BRCA1, BRCA2, CASP3, CCNA2, CCNB1, CCNB2, CCNC, CCND1, CCND2, CCND3, CCNE1, CCNF, CCNG1, CCNG2, CCNH, CCNT1,
CDC16, CDC20, CDC25A, CDC25C, CDC34, CDC6, CDK1, CDK2, CDK4, CDK5R1, CDK5RAP1, CDK6, CDK7, CDK8, CDKN1A, CDKN1B, CDKN2A, CDKN2B, CDKN3, CHEK1, CHEK2, CKS1B, CKS2, CUL1, CUL2,
CUL3, E2F1, E2F4, GADD45A, GTSE1, HUS1, KNTC1, KPNA2, MAD2L1, MAD2L2, MCM2, MCM3, MCM4, MCM5, MDM2, MKI67, MNAT1, MRE11, NBN, RAD1, RAD17, RAD51, RAD9A, RB1, RBBP8,
RBL1, RBL2, SERTAD1, SKP2, STMN1, TFDP1, TFDP2, TFDP3, TP53, WEE1

Study: PMC5354843
